Organism: Homo sapiens
Source: miEAA, GO Annotations indirect mature

microRNAs (13):
- hsa-miR-106b-5p
- hsa-miR-142-3p
- hsa-miR-17-5p
- hsa-miR-188-3p
- hsa-miR-196a-5p
- hsa-miR-19a-3p
- hsa-miR-19b-3p
- hsa-miR-20a-5p
- hsa-miR-20b-5p
- hsa-miR-335-5p
- hsa-miR-519d-3p
- hsa-miR-92a-3p
- hsa-miR-93-5p

microRNA set: negative stranded viral RNA replication (GO:0039689)
